# Arf1 pathway

Organism: Homo sapiens
Source: Harmonizome dataset PID Pathways
Set type: pathway
Association: protein-pathway associations from curated pathways
Measurement: association by literature curation

Genes (19):
- AP2A1 (adaptor related protein complex 2 subunit alpha 1)
- AP2M1 (adaptor related protein complex 2 subunit mu 1)
- ARF1 (ARF GTPase 1)
- ARFGAP1 (ARF GTPase activating protein 1)
- ARFIP2 (ARF interacting protein 2)
- ASAP1 (ArfGAP with SH3 domain, ankyrin repeat and PH domain 1)
- CD4 (CD4 molecule)
- CLTA (clathrin light chain A)
- CLTB (clathrin light chain B)
- COPA (coat protein complex I subunit alpha)
- CYTH2 (cytohesin 2)
- GBF1 (golgi brefeldin A resistant guanine nucleotide exchange factor 1)
- GGA3 (golgi associated, gamma adaptin ear containing, ARF binding protein 3)
- GOSR2 (golgi SNAP receptor complex member 2)
- KDELR1 (KDEL endoplasmic reticulum protein retention receptor 1)
- PIP5K1A (phosphatidylinositol-4-phosphate 5-kinase type 1 alpha)
- PLD2 (phospholipase D2)
- RAC1 (Rac family small GTPase 1)
- USO1 (USO1 vesicle transport factor)

Link: http://public.ndexbio.org/#/network/faef51c6-6189-11e5-8ac5-06603eb7f303
